Organism: Saccharomyces cerevisiae S288C
Source: Gene Ontology annotations
Aspect: biological process
Evidence codes: IBA biological aspect of ancestor

Genes annotated directly (3):
- DAL4 (allantoin permease): involved in, IBA
- FUI1 (uridine permease): involved in, IBA
- FUR4 (uracil permease): involved in, IBA

GO term: uracil import across plasma membrane
The directed movement of uracil from outside of a cell, across the plasma membrane and into the cytosol.
Identifier: GO:0098721
Synonyms: uracil import into cell
Parent terms: is a import across plasma membrane; is a uracil transmembrane transport
